Capricornis crispus: curated Gene Ontology annotations
Source: UniProt-GOA
Evidence codes: ISS sequence or structural similarity

mitochondrial inner membrane (cellular component, GO:0005743)
- MT-CYB (Cytochrome b): located in, ISS
